meiotic spindle positioning defective
Caenorhabditis elegans, WormBase phenotype annotations

Cells undergoing meiosis exhibit defects in the positioning of the meiotic spindle.

Identifier: WBPhenotype:0001869
Parent terms: is a meiotic spindle defective

Genes whose perturbation gives this phenotype (12):
- aspm-1 (Calponin-homology (CH) domain-containing protein): (RNAi) WBPaper00032910
- cmd-1 (Calmodulin;EF-hand domain-containing protein): (RNAi) WBPaper00032910
- goa-1 (Guanine nucleotide-binding protein G(o) subunit alpha): (RNAi) WBPaper00032910
- gpa-16 (Guanine nucleotide-binding protein alpha-16 subunit): (RNAi) WBPaper00032910
- gpr-1 (G-protein regulator 1): (RNAi) WBPaper00032910
- gpr-2 (G-protein regulator 2): (RNAi) WBPaper00032910
- kca-1 (Kinesin Cargo Adaptor): (RNAi) WBPaper00025176
- klc-1 (Kinesin light chain): (RNAi) WBPaper00025176
- klc-2 (Kinesin light chain): (RNAi) WBPaper00025176
- lin-5 (Spindle apparatus protein lin-5): (RNAi) WBPaper00032910
- unc-116 (Kinesin heavy chain): (RNAi) WBPaper00032910; (RNAi) WBPaper00025176
- ZC262.7 (Kinesin motor domain-containing protein): (RNAi) WBPaper00032910
